Gene set: GOBP_CELL_PROLIFERATION_IN_MIDBRAIN
Species: Homo sapiens
Database: MSigDB 2026.2.Hs, GO biological process
Description: cell proliferation in midbrain
Exact source: GO:0033278

Members (6):
- PITX3 (paired like homeodomain 3)
- RYK (receptor like tyrosine kinase)
- WNT1 (Wnt family member 1)
- WNT2 (Wnt family member 2)
- WNT3A (Wnt family member 3A)
- WNT5A (Wnt family member 5A)
